GO term: pigment metabolic process involved in pigmentation
Species: Homo sapiens
Database: Gene Ontology annotations
Description: The chemical reactions and pathways involving a pigment, any general or particular coloring matter in living organisms, resulting in the deposition or aggregation of pigment in an organism, tissue or cell.
Identifier: GO:0043474
Parent terms: is a pigment metabolic process; part of pigmentation
Child terms with annotated genes: pigment metabolic process involved in developmental pigmentation (2)
Aspect: biological process
Evidence codes: IBA biological aspect of ancestor; IEA electronic annotation; IMP mutant phenotype

Genes annotated directly (1):
- MFSD12 (major facilitator superfamily domain containing 12): involved in, IMP PMID:33208952; IBA; IEA

Further genes annotated to more specific terms (2):
GPR143 TYR
